# MGA (MAX dimerization protein MGA)

Organism: Homo sapiens
Source: ChEA3 tissue library, innate immunity
Content: genes co-expressed with the factor in samples of this tissue

Co-expressed genes (300):
SLC35A3, SPATA17, PLAG1, DPP6, ARHGEF26, ZBTB25, ANK3, MAB21L3, SCYL3, SIX3, FGF8, CPEB1, ZNF546, SHISA2, FANCD2, NAALADL2, MARCKSL1P2, ARID5B, NMD3, ASB3, CNDP1, EEF1A1P31, COL8A1, KAT7, AC004386.4,
DCD, SLC24A2, PLD5, NEUROD1, RP11-324H7.1, SHH, ERBB3, ZNF397, SLC13A5, RPS3AP46, RP11-354K4.1, PDZD8, CEP41, RP11-38O23.4, ANKS1B, RP5-928E24.4, CTD-2062F14.2, TBC1D8B, ZNF462, AC006509.7, SRGAP1, CDH19, WDR43, EYA1, AC008565.1,
AFG2A, RP11-24B13.2, SLC3A1, RIC8B, CLDN11, SKINT1L, HEPACAM, EXPH5, SLC60A2P1, GEMIN6, RAD54L2, RP11-229P13.2, FRK, SHOX, NHSL1, SPP2, OR9Q1, CRPPA, OSBPL6, FAM107A, CNOT7, SLC4A1, HERC4, RNF152, PRKAR2A,
RPS6KA5, PGM5P2, CHST12, GSDMB, HNRNPA1P54, ZNF688, RBM22P2, INPP5F, UBXN6, PRRT2, ZC3H8, ZNF280B, ZNF285, CYP3A5, Z97634.3, CHST6, RP11-93O17.2, ZBTB8B, GSTO2, SLX4IP, METTL8, CCNI2, GOLGA6L2, SAG, CCBE1,
SULT1B1, RP11-484L7.1, PTGR3, TTLL5, PKP2, BTBD9, TMEM212, SPINK9, CIBAR1P2, SLC30A7, RP11-628J14.1, RP11-290O12.1, MIX23, PGBD4, KB-1980E6.2, PCDHA5, RP5-994D16.11, H2BC26, TRIML2, ADAM32, GJD2, TMTC3, COMP, RIMS2, MARVELD2,
RP11-358L22.2, REXO1L1P, BMPR1B, GDPGP1, ETFBKMT, RP11-350O14.18, RIT1, COG8, LETM1, RP11-325O24.5, ZNF26, GRAMD4P3, CDIN1, RP11-503N18.5, LIX1, MCF2L2, RNF215, ZNF268, NEK5, ADAMTSL3, MS4A2, PCDHB1, CTD-2521M24.4, GANC, USP8,
DNASE1, FBXL17, ZNF70, GUSBP3, PCSK5, FAM228B, NOPCHAP1, KCNJ6, RPSAP48, TRIM59, AC073065.3, CFAP54, MIA2, SCRG1, WDPCP, PTPN14, CA5A, PIGR, NPFFR1, POTEC, PLA2R1, MTND1P23, MYLK3, FSIP2, SENP5,
H4C15, MARVELD3, ZNF835, DNAL1, ZNF527, SYT14, CCDC122, KLHL30, KPNA5, KCNB1, TMEM144, LMOD3, SMAD2, ZNF829, ZNF891, GABBR2, TOGARAM2, TTC19, TMEM45A, RASEF, KCNE4, AAK1, ZBTB8A, MGAT4C, EFNA5,
HERC2P5, HERC2P8, DIP2C-AS1, FAM221A, HNRNPL, ZNF426, MINAR2, GCNT3, KLRD1, TFAP4, ATAD3C, PPM1K, MIPOL1, GPLD1, CMB9-22P13.1, DEPDC4, RPAP2, FAM241A, GOLGA6L6, CYP46A1, AC009060.1, U2AF1L4, LIPH, MMS22L, ORC4,
FGF12, RNFT2, METTL21A, RUFY2, SLC26A4, PPIAL4G, IRAK1BP1, ZSCAN30, HOXB13, CYP2C9, AC008914.1, RP1-321E8.5, HAS2, MRPS23, CFAP92, CCDC169, FBXL18, ALG14, AC109486.1, GOLGA6L22, FBXO15, CLSPN, HLA-V, ZNG1C, GNAI3,
ACVR2B, UBE2D4, C2CD3, ZNF83, LCLAT1, CFAP69, RHD, COL28A1, ZDHHC15, MOGAT3, WDR31, RP11-113I24.1, RP11-451G4.2, ABCC9, SLC9A4, FGF13, RP11-111M22.2, RP11-154D6.2, ANXA8L1, RP11-629F19.1, SCN2B, PDE10A, KSR2, TRIM72, AC156455.2,
HTN1, YAF2, WFDC1, TRIM41, AC008132.13, MANSC1, VSIG10, RP11-578F21.4, TMPRSS4, ASTN2, PRSS27, MC2R, SLC4A5, ZNF562, ZNF121, NAV3, MECOM, TRMT9B, ATP10B, ANKRD30B, EFCAB11, SMAD9, CACNA1D, ANKRD36BP2, ONECUT3
